Organism: Mus musculus
Source: MSigDB 2026.2.Mm, GO molecular function

Members (8):
Cfh, Cfhr2, Cfhr4, Cr1l, Itgam, Itgb2, Phb1, Vsig4

Gene list: GOMF_COMPLEMENT_COMPONENT_C3B_BINDING
complement component C3b binding
Exact source: GO:0001851
